# cyclin-dependent protein kinase holoenzyme complex

Organism: Homo sapiens
Source: Gene Ontology annotations
Aspect: cellular component
Evidence codes: IBA biological aspect of ancestor; IDA direct assay; IEA electronic annotation; IPI physical interaction

Cyclin-dependent protein kinases (CDKs) are enzyme complexes that contain a kinase catalytic subunit associated with a regulatory cyclin partner.

Genes annotated directly (26):
- CCNA2 (cyclin A2): part of, IDA PMID:1312467
- CCNC (cyclin C): part of, IPI PMID:15084261; IDA PMID:21806996
- CCND1 (cyclin D1): part of, IDA PMID:17420273; IDA PMID:8114739; IBA; IEA
- CCND2 (cyclin D2): part of, IDA PMID:18827403; IDA PMID:8114739; IBA
- CCND3 (cyclin D3): part of, IDA PMID:12082095; IDA PMID:8114739; IBA
- CCNH (cyclin H): part of, IDA PMID:23622515; IEA
- CCNL1 (cyclin L1): part of, IPI PMID:18216018
- CCNL2 (cyclin L2): part of, IPI PMID:18216018
- CCNQ (cyclin Q): part of, IPI PMID:24218572; IEA
- CCNY (cyclin Y): part of, IPI PMID:19524571; IEA
- CDK1 (cyclin dependent kinase 1): part of, IDA PMID:1312467; IBA
- CDK10 (cyclin dependent kinase 10): part of, IPI PMID:24218572
- CDK11A (cyclin dependent kinase 11A): part of, IDA PMID:12082095; IPI PMID:18216018
- CDK11B (cyclin dependent kinase 11B): part of, IDA PMID:12082095
- CDK14 (cyclin dependent kinase 14): part of, IPI PMID:19524571; IBA; IEA
- CDK16 (cyclin dependent kinase 16): part of, IPI PMID:19524571; IBA
- CDK2 (cyclin dependent kinase 2): part of, IDA PMID:1312467; IDA PMID:8692841; IBA; IEA
- CDK3 (cyclin dependent kinase 3): part of, IPI PMID:15084261; IBA; IEA
- CDK4 (cyclin dependent kinase 4): part of, IDA PMID:17420273; IDA PMID:18827403; IEA
- CDK5 (cyclin dependent kinase 5): part of, IPI PMID:16039528; IBA
- CDK5R1 (cyclin dependent kinase 5 regulatory subunit 1): part of, IPI PMID:16039528
- CDK6 (cyclin dependent kinase 6): part of, IDA PMID:17420273; IBA
- CDK7 (cyclin dependent kinase 7): part of, IDA PMID:23622515
- CDK8 (cyclin dependent kinase 8): part of, IDA PMID:21806996
- CDKN1A (cyclin dependent kinase inhibitor 1A): part of, IDA PMID:17420273; IBA; IEA
- MNAT1 (MNAT1 component of CDK activating kinase): part of, IDA PMID:23622515

Genes annotated directly: part of, IEA (5):
- CCNE1 (cyclin E1)
- CCNK (cyclin K)
- CDK12 (cyclin dependent kinase 12)
- CDK13 (cyclin dependent kinase 13)
- PCNA (proliferating cell nuclear antigen)

Genes annotated directly: part of, IBA (18):
- CCNP (cyclin P)
- CDK15 (cyclin dependent kinase 15)
- CCNF (cyclin F)
- CCNB3 (cyclin B3)
- CCNB2 (cyclin B2)
- CCNI2 (cyclin I family member 2)
- CDK17 (cyclin dependent kinase 17)
- CKS2 (CDC28 protein kinase regulatory subunit 2)
- CNPPD1 (cyclin Pas1/PHO80 domain containing 1)
- CCNJL (cyclin J like)
- CDK9 (cyclin dependent kinase 9)
- CCNG2 (cyclin G2)
- CCNG1 (cyclin G1)
- CCNJ (cyclin J)
- CKS1B (CDC28 protein kinase regulatory subunit 1B)
- CCNI (cyclin I)
- CDK18 (cyclin dependent kinase 18)
- CCNO (cyclin O)

Further genes annotated to more specific terms (21):
GTF2H5, CCNT1, CDK19, GTF2H4, BCCIP, RB1, CCNE2, GTF2H3, CDKN2D, GTF2H2, GTF2H2C, MED13, SNW1, GTF2H1, CCNT2, MMS19, ERCC3, CCNB1, MED12, ERCC2, CCNA1

Identifier: GO:0000307
Synonyms: CDK holoenzyme
Parent terms: is a serine/threonine protein kinase complex
Child terms with annotated genes: cytoplasmic cyclin-dependent protein kinase holoenzyme complex (2); cyclin K-CDK12 complex (2); cyclin K-CDK13 complex (2); nuclear cyclin-dependent protein kinase holoenzyme complex (26); cyclin A1-CDK1 complex (2); cyclin A2-CDK1 complex (2); cyclin A1-CDK2 complex (2); cyclin A2-CDK2 complex (3); cyclin B1-CDK1 complex (2); cyclin D1-CDK4 complex (2); cyclin D2-CDK4 complex (3); cyclin D3-CDK4 complex (2); cyclin D1-CDK6 complex (2); cyclin D2-CDK6 complex (1); cyclin D3-CDK6 complex (2); cyclin E1-CDK2 complex (3); cyclin E2-CDK2 complex (2); cyclin L-CDK11 complex (4)
